regulation of nodal signaling pathway
Danio rerio, Gene Ontology annotations

Any process that modulates the frequency, rate or extent of nodal signaling pathway.

Identifier: GO:1900107
Synonyms: regulation of nodal signaling; regulation of nodal signalling pathway
Parent terms: is a regulation of activin receptor signaling pathway
Regulates: regulates nodal signaling pathway
Child terms with annotated genes: negative regulation of nodal signaling pathway (4)
Aspect: biological process
Evidence codes: IEA electronic annotation; IGI genetic interaction; IMP mutant phenotype

Genes annotated directly (7):
- gdf3 (growth differentiation factor 3): acts upstream of or within, IMP (part of determination of left/right symmetry) PMID:23791819
- myo1g (myosin IG): acts upstream of or within, IMP PMID:39095343
- aplnrb (apelin receptor b): acts upstream of or within, IGI with aplnra PMID:27077952 | involved in, IEA
- osr1 (odd-skipped related transcription factor 1): acts upstream of or within, IMP PMID:25233796
- aplnra (apelin receptor a): acts upstream of or within, IGI with aplnrb PMID:27077952 | involved in, IEA
- net1 (neuroepithelial cell transforming 1): acts upstream of or within, IMP PMID:28778986
- smad4a (SMAD family member 4a): acts upstream of or within, IMP PMID:34737283

Further genes annotated to more specific terms (4):
dact2, nomo, ldb2a, ncln
